GO term: regulation of cell projection size
Species: Mus musculus
Database: Gene Ontology annotations
Description: A process that modulates the size of a cell projection.
Identifier: GO:0032536
Parent terms: is a regulation of cellular component size
Child terms with annotated genes: regulation of axon diameter (7); regulation of microvillus length (7)
Aspect: biological process
Evidence codes: ISO sequence orthology

Genes annotated directly (1):
- Wnt7b (WNT family member 7B): involved in, ISO

Further genes annotated to more specific terms (14):
Cdhr2 Cdhr5 Cntn2 Ezr Gla Kel Nefl Nefm Pls1 Twf2 Ush1c Vil1 Wnt7a Xk
